Organism: Homo sapiens
Source: Harmonizome dataset GO Biological Process Annotations 2025
Set type: biological process
Association: gene-biological process associations from curated gene annotations
Measurement: association by literature curation

Genes (41):
- CXCR5 (C-X-C motif chemokine receptor 5)
- MRGPRX2 (MAS related GPR family member X2)
- KIF23 (kinesin family member 23)
- MAP10 (microtubule associated protein 10)
- OR2A4 (olfactory receptor family 2 subfamily A member 4)
- SVIL (supervillin)
- CENPV (centromere protein V)
- PRKCE (protein kinase C epsilon)
- KIF14 (kinesin family member 14)
- KIF20B (kinesin family member 20B)
- WNK1 (WNK lysine deficient protein kinase 1)
- CDC14A (cell division cycle 14A)
- OR1A2 (olfactory receptor family 1 subfamily A member 2)
- PKP4 (plakophilin 4)
- AURKB (aurora kinase B)
- DRD2 (dopamine receptor D2)
- AURKC (aurora kinase C)
- CUL3 (cullin 3)
- RHOA (ras homolog family member A)
- CSPP1 (centrosome and spindle pole associated protein 1)
- CDC42 (cell division cycle 42)
- RXFP3 (relaxin family peptide receptor 3)
- TAS1R2 (taste 1 receptor member 2)
- CDC14C (cell division cycle 14C)
- ECT2 (epithelial cell transforming 2)
- OPN1LW (opsin 1, long wave sensitive)
- CDC6 (cell division cycle 6)
- OPN1MW3 (opsin 1, medium wave sensitive 3)
- CDC25B (cell division cycle 25B)
- ZNF367 (zinc finger protein 367)
- PKN2 (protein kinase N2)
- GIPC1 (GIPC PDZ domain containing family member 1)
- BIRC5 (baculoviral IAP repeat containing 5)
- TAS2R13 (taste 2 receptor member 13)
- DHDDS (dehydrodolichyl diphosphate synthase subunit)
- SSTR5 (somatostatin receptor 5)
- RACGAP1 (Rac GTPase activating protein 1)
- SPAST (spastin)
- INCENP (inner centromere protein)
- DRD3 (dopamine receptor D3)
- CDCA8 (cell division cycle associated 8)

Gene set: positive regulation of cytokinesis
Any process that activates or increases the frequency, rate or extent of the division of the cytoplasm of a cell, and its separation into two daughter cells. (Gene Ontology, GO_0032467)
Link: http://amigo.geneontology.org/amigo/term/GO:0032467
